hematopoietic stem cell homeostasis (GO:0061484)
Homo sapiens, miEAA, GO Annotations indirect mature

microRNAs (213):
hsa-miR-320a-3p, hsa-miR-6501-3p, hsa-miR-372-5p, hsa-miR-4665-3p, hsa-miR-1-5p, hsa-miR-619-5p, hsa-miR-593-5p, hsa-miR-2681-3p, hsa-miR-6499-3p, hsa-miR-4793-3p, hsa-miR-6516-5p, hsa-miR-129-5p, hsa-miR-6805-3p, hsa-miR-455-3p, hsa-miR-5691, hsa-let-7f-1-3p, hsa-miR-93-5p, hsa-miR-6783-3p, hsa-miR-3134, hsa-miR-676-3p, hsa-miR-3663-5p, hsa-miR-6868-5p, hsa-miR-6511a-5p, hsa-miR-4309, hsa-miR-150-5p,
hsa-miR-3679-3p, hsa-miR-6892-3p, hsa-miR-4252, hsa-miR-6827-3p, hsa-miR-4279, hsa-miR-98-3p, hsa-miR-4728-5p, hsa-miR-4799-3p, hsa-miR-766-3p, hsa-miR-2276-5p, hsa-let-7f-5p, hsa-miR-199b-3p, hsa-miR-125b-5p, hsa-miR-3129-5p, hsa-miR-4797-3p, hsa-miR-939-3p, hsa-miR-6886-3p, hsa-miR-937-5p, hsa-miR-373-3p, hsa-miR-4720-5p, hsa-miR-6512-3p, hsa-miR-378j, hsa-miR-520e-3p, hsa-miR-1262, hsa-miR-2355-5p,
hsa-miR-513b-5p, hsa-miR-1281, hsa-miR-222-5p, hsa-miR-5011-5p, hsa-miR-8082, hsa-miR-3200-3p, hsa-miR-8062, hsa-miR-520d-3p, hsa-miR-381-3p, hsa-miR-6829-3p, hsa-miR-6506-5p, hsa-miR-4438, hsa-miR-616-5p, hsa-miR-3621, hsa-miR-335-5p, hsa-miR-512-3p, hsa-miR-1827, hsa-miR-20a-5p, hsa-miR-7151-3p, hsa-miR-7703, hsa-miR-6742-3p, hsa-miR-4719, hsa-miR-3130-3p, hsa-miR-6841-3p, hsa-miR-4465,
hsa-miR-938, hsa-miR-6791-3p, hsa-miR-302a-3p, hsa-miR-4646-3p, hsa-miR-186-3p, hsa-miR-7107-5p, hsa-miR-6504-3p, hsa-miR-3934-5p, hsa-miR-149-3p, hsa-miR-4432, hsa-miR-520g-3p, hsa-miR-500a-3p, hsa-miR-574-5p, hsa-miR-4733-3p, hsa-miR-520h, hsa-miR-6799-5p, hsa-miR-1227-3p, hsa-miR-6785-5p, hsa-miR-1911-3p, hsa-miR-26b-5p, hsa-miR-6747-3p, hsa-miR-451b, hsa-miR-6736-5p, hsa-miR-4469, hsa-miR-661,
hsa-miR-302c-3p, hsa-miR-4534, hsa-miR-17-5p, hsa-miR-300, hsa-miR-2355-3p, hsa-miR-526b-3p, hsa-miR-6780a-5p, hsa-miR-6804-3p, hsa-miR-874-3p, hsa-miR-1343-3p, hsa-miR-1976, hsa-miR-7851-3p, hsa-miR-4294, hsa-miR-519d-3p, hsa-miR-3192-5p, hsa-miR-6778-3p, hsa-miR-6727-3p, hsa-miR-520c-3p, hsa-miR-760, hsa-miR-30b-3p, hsa-miR-371a-5p, hsa-miR-650, hsa-miR-4731-5p, hsa-miR-1289, hsa-miR-106b-5p,
hsa-miR-550b-2-5p, hsa-miR-6086, hsa-miR-340-3p, hsa-miR-3128, hsa-miR-221-5p, hsa-miR-4264, hsa-miR-4722-3p, hsa-let-7b-5p, hsa-let-7e-5p, hsa-miR-5089-5p, hsa-miR-4701-3p, hsa-miR-6720-5p, hsa-let-7a-5p, hsa-miR-4696, hsa-miR-6883-5p, hsa-miR-6849-3p, hsa-miR-3612, hsa-miR-92a-3p, hsa-miR-1-3p, hsa-miR-5588-5p, hsa-miR-6852-5p, hsa-miR-4666a-3p, hsa-miR-1910-3p, hsa-miR-26a-5p, hsa-miR-6839-5p,
hsa-miR-302e, hsa-miR-6779-5p, hsa-miR-4782-5p, hsa-miR-6513-3p, hsa-miR-6867-5p, hsa-miR-5702, hsa-miR-3689c, hsa-miR-542-3p, hsa-miR-6514-5p, hsa-miR-3202, hsa-miR-1234-3p, hsa-miR-3689a-3p, hsa-miR-548g-3p, hsa-miR-520b-3p, hsa-miR-660-3p, hsa-miR-8073, hsa-miR-6815-3p, hsa-miR-3613-3p, hsa-miR-1277-5p, hsa-miR-1273h-5p, hsa-miR-20b-5p, hsa-miR-518c-5p, hsa-miR-371b-5p, hsa-miR-7152-3p, hsa-miR-6890-3p,
hsa-miR-302b-3p, hsa-miR-642a-5p, hsa-miR-6776-5p, hsa-miR-373-5p, hsa-miR-3198, hsa-let-7b-3p, hsa-miR-5706, hsa-miR-5589-5p, hsa-miR-1297, hsa-miR-3157-3p, hsa-miR-3174, hsa-miR-7106-5p, hsa-miR-6818-5p, hsa-miR-93-3p, hsa-miR-23b-5p, hsa-miR-25-3p, hsa-miR-1915-5p, hsa-miR-3937, hsa-miR-4774-3p, hsa-miR-2467-3p, hsa-miR-3689b-3p, hsa-miR-6807-5p, hsa-miR-23a-5p, hsa-miR-3194-3p, hsa-miR-199a-3p,
hsa-miR-4257, hsa-miR-484, hsa-miR-372-3p, hsa-miR-5092, hsa-miR-181a-2-3p, hsa-miR-302d-3p, hsa-miR-520a-3p, hsa-let-7a-3p, hsa-miR-106a-5p, hsa-miR-508-5p, hsa-miR-377-5p, hsa-miR-6793-3p, hsa-miR-936
